microRNA set: mir-4774
Species: Homo sapiens
Database: miEAA, miRBase Family precursor

microRNAs (1):
- hsa-mir-4774
